alcoholism
Homo sapiens, Harmonizome dataset GAD Gene-Disease Associations

Set type: disease
Association: gene-disease associations curated from genetic association studies
Measurement: genetic association by data aggregation from genome-wide association and other genetic association studies

Genes (430):
ABL1, ACE, ACTA1, ACTN2, ACTN3, ACTN4, ADAMTS13, ADAMTS8, ADH1A, ADH1B, ADH1C, ADH4, ADH5, ADH7, ADRB2, AFAP1L2, AIMP1, AKR1C1, AKR1C3, AKR1C4, ALDH1A1, ALDH2, ALDH5A1, ALPK1, ANK2,
ANKK1, ANKS1A, AP1AR, APOE, AR, ARHGAP15, ARLN, ARSA, ARSJ, ASIC2, ASPA, ATP7B, BCKDHB, BDH2, BDKRB2, BDNF, BMPR1B, BNIP3, BTBD16, BUB1, C15orf32, CACNA1C, CACNA1H, CACNB2, CAMK2D,
CAMK4, CARS1, CASP6, CAV3, CCBE1, CCK, CCKAR, CCKBR, CCNT1, CD53, CDH13, CDK5RAP2, CENPE, CFI, CHN1, CHRM1, CHRM2, CHRNA1, CHRNA2, CHRNA3, CHRNA4, CHRNA5, CHRNB4, CHRND, CKAP2L,
CNBD1, CNGB1, CNR1, CNTN4, COBLL1, COL1A1, COL25A1, COL4A2, COL4A3, COLQ, COMT, CPLX1, CPQ, CREB1, CRHBP, CRHR1, CSMD2, CSRNP3, CTNNA2, CUTC, CXCR2, CXXC4, CYP2E1, CYP2U1, DCC,
DDO, DHFR, DICER1, DKK2, DLG1, DLG4, DMP1, DOCK2, DRD1, DRD2, DRD3, DRD4, DSCAML1, DSPP, DYNC1I1, EEF1E1, EFHC1, EGF, EHBP1, ELOVL5, ELOVL6, EMB, ENPEP, ENTPD4, ENTPD7,
EPHA7, ERC1, ERC2, ERCC4, ERMN, ESR1, ETNPPL, EYA2, FABP2, FAF1, FAH, FAM241A, FARP2, FARS2, FBLN2, FBLN5, FBN2, FEZ2, FGF5, FHIT, FKBP5, FLNB, FLT3, FOXC2, FYN,
GABRA1, GABRA2, GABRA6, GABRB2, GABRB3, GABRG2, GABRR2, GAD1, GAD2, GALR1, GAR1, GHRL, GHSR, GLI2, GLRA3, GLRB, GLUD1, GMPS, GNAS, GOT1, GRIK1, GRIK3, GRIK4, GRIN1, GRIN2A,
GRIN2B, GRK5, GRM4, GRM5, GRM7, GRM8, GSK3B, GSTCD, GSTZ1, GUCY2D, HAAO, HADH, HCN1, HECW1, HGD, HIP1, HIVEP1, HLF, HMGA1, HNMT, HNRNPA2B1, HOMER1, HOMER2, HTR1B, HTR2A,
HTR2C, HTR3A, HTR3B, IDO1, IGF1R, IL1A, IL1B, IL1R1, IL1RN, IMPG1, INTS12, IRF8, ITGA2, ITGB2, KANSL2, KCND2, KCNH1, KCNMA1, KIAA1191, KIF13B, KIF5C, KLF10, KRT1, KRT76, LAMB1,
LARGE1, LARP7, LCLAT1, LEF1, LHX6, LPCAT1, LRIT3, LRP2, LRPPRC, LSP1, LYPD6B, MACROD2, MACROH2A1, MAD2L1, MANBA, MAOA, MAOB, MAT1A, MATN3, MB21D2, MBNL2, MCUB, MEMO1, METTL14, METTL4,
MGAT5, MICAL2, MICU3, MMD, MMP9, MSH2, MTHFR, MTIF2, MTRR, MTSS1, MUC7, MYL5, MYO16, MYO6, MYO7A, MYOZ2, NAP1L4, NBEAL1, NCAM1, NCAM2, NDNF, NDST3, NDST4, NEFL, NEFM,
NEUROG2, NFKB1, NLGN1, NOS1, NPAS3, NPNT, NPY, NRP1, NRXN1, NRXN3, NTSR2, NUFIP1, OPA3, OPRK1, OPRL1, OPRM1, OPTC, OR52A1, OSBPL5, OSTC, OXTR, PAICS, PAPSS1, PCDH15, PCLO,
PCNX1, PDE10A, PDE4B, PDE4D, PDE5A, PDE7B, PDSS1, PDZD7, PELP1, PIK3C2B, PITX2, PKD1, PKNOX2, PLA2G12A, PLCE1, PLEKHG1, PMF1, POU6F2, PPA2, PPM1G, PPP1R1C, PPP2R2B, PRDM5, PRELP, PRKCA,
PRKG1, PRKG2, PRKRA, PRR5L, PRSS12, PTPRB, PTPRD, PTPRE, PTPRG, PTPRM, PTPRN2, PTPRR, PTPRS, PTPRT, PTPRZ1, PURB, PUS10, QDPR, RAD51AP1, RAD52, RBM5, RBM6, REG3A, REN, RFC1,
ROBO2, RORB, RPA2, RPA3, RPL34, RRAS2, RRH, RYR3, SDHAF3, SEC24B, SEC24D, SELE, SELL, SEZ6L, SGCG, SGIP1, SGMS2, SHC3, SIGMAR1, SIMC1, SIX3, SLC14A2, SLC2A14, SLC37A3, SLC39A10,
SLC6A2, SLC6A3, SLC6A4, SLC6A6, SLC9B2, SOD1, SORBS1, SOX5, SSTR5, ST6GALNAC3, SURF1, SYNGR1, SYNPO, SYNPO2, TACR3, TBCA, TBCE, TBCK, TCN2, TERF2, TET2, TGFA, TGFB2, TGOLN2, TH,
TIFA, TLN2, TMEM132C, TNF, TOP2B, TPH1, TPH2, TRAF7, TRAM1L1, TRIB2, TSC2, TTC12, TTL, UBE2D3, UGDH, UGT8, UNC5C, USP53, VCAN, VWC2L, VWF, WDR7, XPC, XRCC5, YWHAH,
ZFAND3, ZFHX3, ZGRF1, ZNF532, ZNF638
